# positive regulation of DNA repair

Organism: Xenopus tropicalis
Source: Gene Ontology annotations
Aspect: biological process
Evidence codes: IBA biological aspect of ancestor; IEA electronic annotation; ISS sequence or structural similarity

Any process that activates or increases the frequency, rate or extent of DNA repair.

Genes annotated directly (4):
- actl6a (actin like 6A): acts upstream of or within, IEA
- babam1 (BRISC and BRCA1 A complex member 1): acts upstream of or within, IEA; ISS
- rnf168 (ring finger protein 168, E3 ubiquitin protein ligase): acts upstream of or within, ISS; IEA
- rnf8 (ring finger protein 8, E3 ubiquitin protein ligase): acts upstream of or within, IEA

Genes annotated directly: acts upstream of or within, ISS (4):
abraxas1 uimc1 brcc3 babam2

Genes annotated directly: involved in, IBA (4):
- eya1 (EYA transcriptional coactivator and phosphatase 1)
- eya2 (EYA transcriptional coactivator and phosphatase 2)
- eya3 (EYA transcriptional coactivator and phosphatase 3)
- eya4 (EYA transcriptional coactivator and phosphatase 4)

Further genes annotated to more specific terms (11):
- fam168a (family with sequence similarity 168 member A)
- fancb (FA complementation group B)
- foxm1 (forkhead box M1)
- hdgfl2 (HDGF like 2)
- LOC100497907
- LOC101732237
- prmt1 (protein arginine methyltransferase 1)
- rnf126 (ring finger protein 126)
- skp2 (S-phase kinase-associated protein 2, E3 ubiquitin protein ligase)
- slf1 (SMC5-SMC6 complex localization factor 1)
- wdr48 (WD repeat domain 48)

Identifier: GO:0045739
Synonyms: up regulation of DNA repair; up-regulation of DNA repair; upregulation of DNA repair
Parent terms: is a regulation of DNA repair; is a positive regulation of response to stimulus; is a positive regulation of DNA metabolic process
Regulates: positively regulates DNA repair
Child terms with annotated genes: positive regulation of base-excision repair (1); positive regulation of double-strand break repair (10)
